Organism: Rattus norvegicus
Source: miEAA, GO Annotations indirect mature

microRNAs (9):
rno-miR-1-3p, rno-miR-106b-5p, rno-miR-143-3p, rno-miR-15b-5p, rno-miR-16-5p, rno-miR-203a-3p, rno-miR-29a-3p, rno-miR-29c-3p, rno-miR-34a-5p

microRNA set: negative regulation of extrinsic apoptotic signaling pathway in absence of ligand (GO:2001240)
